Rad51B-Rad51C complex
Homo sapiens, Enrichr library Jensen COMPARTMENTS

Set type: proteins located in a subcellular compartment
Resource: http://compartments.jensenlab.org/

Genes (47):
ELOB, EPX, MED8, ADH1B, UBE2S, SOCS3, ASB6, SOCS2, CUL2, JAK1, RAD51C, MT-CYB, XRCC4, CISH, TPO, SLC6A6, LRRC41, ASB2, ADH4, SOCS7, RAD51, ELOC, CDC34, CUL5, ELOA,
CYCS, SOCS1, RNF7, POLR2A, XRCC2, RAD51D, JAK2, TSHZ1, WSB1, RARA, BLNK, ADH1A, XRCC3, LPO, ADCY3, VHL, SOCS6, RAD51B, RBX1, PER3, PRAME, SOX3
